Transcription factor: RLF (RLF zinc finger)
Species: Homo sapiens
Database: ChEA3, GTEx co-expression library
Content: the 300 genes whose expression follows the factor's most closely across GTEx samples

Co-expressed genes (300):
GATAD2B, KAT6A, ZNF654, SNORD10, PDK1, ELL, RICTOR, SMG1P3, GTPBP1, MAP3K2, REL, NPAT, RNF111, IPMK, ATAD2B, KDM3A, BRAF, CHD1, CNOT2, PATL1, BTG1, SLC2A3, OTULIN, PELI1, ZNF394,
CARD19, NUP58, CTDSPL2, CLEC2B, FNIP1, CNOT6L, NOD2, ATXN7, YY1AP1, RSBN1, ZMYM5, NFIL3, LYST, CD99P1, SNORD21, HECA, RASA2, ITPRIP, FBXW4P1, TET2, BRWD3, ARAP1-AS2, CYTIP, INE1, TUT7,
RIPK2, MTMR3, KDM7A, SIAH1, TLE3, H1-3, C9orf72, KDM5A, TMEM129, SNORA27, GNA13, CLK3, CRTC2, SLC15A4, H1-4, MXD1, H2BC18, ZNF586, SNORD35B, SNORA48, HCAR2, KMT2E, BACH1, SMCHD1, PIGA,
XRN1, PMS2CL, CSRNP1, USP4, ZUP1, PLAUR, SPOPL, TRAF6, ECD, AGO2, ING1, NUP153, FEM1C, PXN-AS1, HCAR3, SMNDC1, USP37, MATN1-AS1, ATG2A, NFKBID, NDEL1, RYBP, SERTAD2, RELT, MORC3,
OSM, ARIH1, RBM15, EBLN2, SEMA3F-AS1, GPCPD1, PPP1R26, ZNF292, SCAF4, HILPDA, EFCAB14-AS1, CCT6A3P, POU5F1P3, TMEM167B, CCDC9, BRD4, WDR26, SNORD12B, DGCR11, MIR210HG, PIAS1, ZNF800, SUMO4, TNFRSF1B, PPP1R15A,
GAPVD1, STK10, RAPGEF6, ALMS1-IT1, JARID2, USP15, VTI1A, CCNK, ZNF143, FCAR, SEC24B, ZBTB21, RRN3P2, CREBRF, PLK3, TBC1D25, PTBP3, SDE2, ZNF267, TNFRSF18, GMEB1, SYTL3, ZNF460, THAP9-AS1, MIR4742,
PLEK, TESK2, STK4, ARID4A, ZCCHC2, TMX2, PARK7, NR2C2, NUTM2B-AS1, PNRC1, PXT1, NXT1, H2AC20, RAB8B, PYHIN1, BBC3, CDK12, RNF168, NDUFC2, ZNF410, AFG2A, TBC1D13, PRKD2, ARL4C, EMSY,
HELB, OXSR1, BARD1, SLC71A3P, SNORA70, SNORD89, ZNF548, MIDEAS, TNFAIP3, ATXN3, H2AC21, NLRP3, RELA, SMG1P5, UIMC1, DHX34, G6PC3, TRIM33, ARID5A, CXCR4, PMS2P3, ERICH1, SMG1P1, SLFN12L, ATP7A,
TOP3A, APRG1, CEBPB, MRPS14, HK2, ANKRD44, SNORA59A, ZNF136, MED30, KIR3DX1, CXorf38, CSGALNACT2, SLA2, EOMES, RNMT, MTF2, RUNX3, TCAF2, FBXL20, KLF6, COA3, H3-3B, RLIM, SRPK1, ADNP2,
INTS4, CNPY2, H2BC20P, MIR616, ARID2, SRGAP2B, PLEKHF2, ZFP36L1, YKT6, LCP2, JMJD1C, METRNL, KDM6A, CDK2, R3HCC1L, ACAP2, SLC12A6, CD300A, RIT1, GPAA1, LINC00102, ASTL, TBX21, DDX27, RUBCNL,
HLA-DQB1-AS1, RIOK3, RNF169, SH2D1A, KLRD1, SH2D2A, LRRC70, PPP4R3A, EAF1, ELF1, RNF19A, RSRC2, SRP14, HSBP1, CCNT1, TXK, C5AR1, CHIC2, NDE1, UHRF2, PAG1, NIPBL, DUSP1, PHF21A, CD96,
SNORD35A, PER1, DENND3, RC3H1, DUSP2, GPATCH1, RMC1, RASSF1, COPS7A, KCNA3, ARPC1A, FOXJ2, DLEU2, BAZ1A, ARID3B, MRPL27, SP3, MLEC, WDR13, SNORD33, KLRB1, LY9, STK17B, DARS1-AS1, KIR2DL4
